Organism: Homo sapiens
Source: miEAA, NPInter mature

microRNAs (2):
hsa-miR-218-1-3p hsa-miR-224-5p

microRNA set: NONHSAG047115
